Nuclear euchromatin
Homo sapiens, Enrichr library Jensen COMPARTMENTS

Set type: proteins located in a subcellular compartment
Resource: http://compartments.jensenlab.org/

Genes (24):
ALKBH1, ASH2L, CBX3, CREB1, CTNNB1, H1-0, H1-1, H1-2, H1-3, H2AZ1, H3-5, JUN, KLF4, NR1H4, NSMF, PPARGC1A, RBMX, RUVBL2, SETD1A, TBP, TCF7, TRIM24, TRIM28, TRNP1
